Organism: Xenopus laevis
Source: Gene Ontology annotations
Aspect: molecular function
Evidence codes: IEA electronic annotation

Genes annotated directly: enables, IEA (7):
gal3st4.3.L, gal3st4.5.L, gal3st4.3.S, gal3st4.2.L, gal3st1.S, gal3st4.5.S, gal3st1.L

GO term: galactosylceramide sulfotransferase activity
Catalysis of the reaction: 3'-phosphoadenosine 5'-phosphosulfate + a galactosylceramide = adenosine 3',5'-bisphosphate + a galactosylceramidesulfate.
Identifier: GO:0001733
Synonyms: cerebroside sulfotransferase activity; galactosylceramide sulphotransferase activity
Parent terms: is a galactose 3-O-sulfotransferase activity
